# Diabetic nephropathies

Organism: Rattus norvegicus
Source: miEAA, MNDR mature

microRNAs (1):
rno-miR-26a-5p
